Organism: Homo sapiens
Source: Harmonizome dataset HMDB Metabolites of Enzymes
Set type: metabolite
Association: protein-metabolite associations by manual literature curation
Measurement: association by literature curation

Genes (77):
- PLA2G4F (phospholipase A2 group IVF)
- PLCD3 (phospholipase C delta 3)
- BDH1 (3-hydroxybutyrate dehydrogenase 1)
- PLA2G10 (phospholipase A2 group X)
- PLA2G4E (phospholipase A2 group IVE)
- PLA2G4B (phospholipase A2 group IVB)
- PLA2G4D (phospholipase A2 group IVD)
- PLA2G2D (phospholipase A2 group IID)
- PITPNA (phosphatidylinositol transfer protein alpha)
- PLTP (phospholipid transfer protein)
- CHKA (choline kinase alpha)
- PTDSS1 (phosphatidylserine synthase 1)
- LCAT (lecithin-cholesterol acyltransferase)
- CEPT1 (choline/ethanolamine phosphotransferase 1)
- SGMS2 (sphingomyelin synthase 2)
- ATP10A (ATPase phospholipid transporting 10A (putative))
- PLA2G2F (phospholipase A2 group IIF)
- LYPLA2 (lysophospholipase 2)
- SGMS1 (sphingomyelin synthase 1)
- PEMT (phosphatidylethanolamine N-methyltransferase)
- PNPLA6 (patatin like domain 6, lysophospholipase)
- ABCB4 (ATP binding cassette subfamily B member 4)
- CLC (Charcot-Leyden crystal galectin)
- ATP9A (ATPase phospholipid transporting 9A)
- PCTP (phosphatidylcholine transfer protein)
- PLA2G6 (phospholipase A2 group VI)
- PLA2G2C (phospholipase A2 group IIC)
- ATP8B1 (ATPase phospholipid transporting 8B1)
- ATP8B4 (ATPase phospholipid transporting 8B4 (putative))
- MOGAT2 (monoacylglycerol O-acyltransferase 2)
- PLA2G3 (phospholipase A2 group III)
- PLA2G1B (phospholipase A2 group IB)
- ATP10D (ATPase phospholipid transporting 10D (putative))
- PLD2 (phospholipase D2)
- PLA2G5 (phospholipase A2 group V)
- APOA5 (apolipoprotein A5)
- PLA2G4A (phospholipase A2 group IVA)
- ATP8B3 (ATPase phospholipid transporting 8B3)
- PITPNM3 (PITPNM family member 3)
- PITPNB (phosphatidylinositol transfer protein beta)
- PLD3 (phospholipase D family member 3)
- LRAT (lecithin retinol acyltransferase)
- PCYT1A (phosphate cytidylyltransferase 1A, choline)
- LPCAT2 (lysophosphatidylcholine acyltransferase 2)
- ATP10B (ATPase phospholipid transporting 10B (putative))
- PLSCR4 (phospholipid scramblase 4)
- ARFGAP1 (ARF GTPase activating protein 1)
- PITPNM2 (phosphatidylinositol transfer protein membrane associated 2)
- PLA2G4C (phospholipase A2 group IVC)
- PLA2G2A (phospholipase A2 group IIA)
- PLA2G2E (phospholipase A2 group IIE)
- PLA2G15 (phospholipase A2 group XV)
- PLSCR2 (phospholipid scramblase 2)
- PEBP1 (phosphatidylethanolamine binding protein 1)
- PLD6 (phospholipase D family member 6)
- PLA2G12B (phospholipase A2 group XIIB)
- PLD1 (phospholipase D1)
- PEBP4 (phosphatidylethanolamine binding protein 4)
- ATP11C (ATPase phospholipid transporting 11C (ATP11C blood group))
- PITPNM1 (phosphatidylinositol transfer protein membrane associated 1)
- LPCAT3 (lysophosphatidylcholine acyltransferase 3)
- ATP8B2 (ATPase phospholipid transporting 8B2)
- ATP8A2 (ATPase phospholipid transporting 8A2)
- PLSCR3 (phospholipid scramblase 3)
- PLSCR5 (phospholipid scramblase family member 5)
- PLA2G12A (phospholipase A2 group XIIA)
- PLSCR1 (phospholipid scramblase 1)
- SCGB1A1 (secretoglobin family 1A member 1)
- ATP11A (ATPase phospholipid transporting 11A)
- LPCAT1 (lysophosphatidylcholine acyltransferase 1)
- PCYT1B (phosphate cytidylyltransferase 1B, choline)
- ATP8A1 (ATPase phospholipid transporting 8A1)
- CHPT1 (choline phosphotransferase 1)
- ATP11B (ATPase phospholipid transporting 11B (putative))
- PLB1 (phospholipase B1)
- PLD4 (phospholipase D family member 4)
- LYPLA1 (lysophospholipase 1)

Gene set: PC(14:1(9Z)/22:2(13Z,16Z))
Link: http://www.hmdb.ca/metabolites/HMDB07921
